# PMC3412851-pone.0042377.s012.xls-109T Vs 109N down-Unnamed 11

Organism: Homo sapiens
Source: Enrichr library Rummagene signatures
Set type: gene sets mined from supplementary tables of open-access papers
Resource: https://rummagene.com/

Labelled down (1028):
AASS, ABCB1, ABCB8, ABCC6, ABHD17C, ABLIM2, ABTB1, ACAA1, ACACB, ACBD4, ACBD5, ACCS, ACOT11, ACOT12, ACSF2, ACSL5, ACSM2A, ACSM2B, ACSM3, ACSS3, ACTA2, ACVR1B, ACY1, ACY3, ADAMTS10,
ADAMTS15, ADCYAP1, ADI1, ADPRHL1, AGO1, AGO2, AGPAT1, AGXT2, AHCYL2, AIF1L, AIFM1, AIG1, AIPL1, AKR7A2, AKR7A3, AKR7L, ALAD, ALB, ALDH16A1, ALDH1B1, ALDH2, ALDH3A2, ALDH4A1, ALDH6A1, ALDH8A1,
ALDOA, ALDOB, AMBP, AMMECR1, AMN, ANKRD2, ANKS1B, ANO10, AP1M2, APLP1, APOA1, APOC2, APOD, APOE, APOM, APOO, AQP11, AQP3, AQP6, AQR, ARCN1, ARHGAP18, ARHGEF3, ARL4D, ASAP2,
ASB10, ASB9, ASGR2, ASNS, ASS1, ATF7, ATG9B, ATP5F1A, ATP5F1B, ATP5F1C, ATP5MC3, ATP6V0B, ATP6V0E2, ATP6V1C2, ATXN2L, AUH, AVL9, AVPR2, AZGP1, BACE2, BAIAP2, BCAM, BCKDHB, BCL11A, BCL7A,
BCLAF1, BEND7, BHLHE40, BICDL1, BLTP1, BORCS8-MEF2B, BTG2, C1QTNF3, C2CD4B, C7, C8G, CA12, CA2, CACNA1G, CACNG5, CADM4, CALML5, CAMK2G, CAPN10, CAPN3, CAPN5, CARNS1, CASS4, CASZ1, CATSPERD,
CAV1, CCDC190, CCDC33, CCDC50, CCL21, CCN2, CCNK, CCNT2, CCR9, CD164, CD33, CDC42EP3, CDH16, CDH18, CDH23, CDKN1C, CEACAM1, CEACAM5, CEACAM6, CEACAM7, CELF3, CELF6, CEP295, CGNL1, CH25H,
CHAC1, CHAT, CHDH, CHGB, CHIA, CILK1, CINP, CIZ1, CKB, CLCF1, CLCNKA, CLCNKB, CLDN16, CLDN6, CLDN7, CLDN9, CLU, CLYBL, CMIP, CMTM3, CMTM4, CNKSR2, CNR1, COBLL1, COL11A2,
COL18A1, COL22A1, COL4A3, COL4A5, COL7A1, COLEC11, COPG1, COQ10B, COQ3, COTL1, COX7B, CPEB4, CPN2, CPT1B, CPXM1, CRB3, CRHBP, CRYAA, CRYBB3, CRYL1, CSAD, CSDC2, CSH1, CSH2, CSHL1,
CSPG5, CSRNP1, CTF1, CTSA, CTSH, CTXN1, CTXN3, CUL7, CYCS, CYP17A1, CYP19A1, CYP1B1, CYP26B1, CYP4A11, CYP4A22, CYP4F11, CYP4F12, CYP4F2, CYP8B1, CYS1, CYSTM1, DACH1, DAZ1, DAZ2, DAZ3,
DAZ4, DAZL, DCAKD, DCBLD2, DCN, DCXR, DDC, DDR1, DEFB1, DEFB118, DEFB128, DENND6B, DGKG, DHRS11, DHRS4, DHRS4L1, DHRS4L2, DIAPH3, DIRAS1, DLEC1, DLGAP3, DLK1, DNAAF3, DNAJB1, DNASE1,
DOHH, DPP6, DRC8, DTNB, DUT, ECHDC1, ECHS1, EDAR, EDARADD, EDDM3A, EDDM3B, EFCAB14, EFEMP1, EFNA4, EGF, EGR3, EHBP1, EIF1AX, EIF1AY, EIF2B4, ELF3, ELOB, EMILIN1, EML2, EMX1,
EN2, EPM2A, ERICH4, ERP27, ERRFI1, ESPL1, ESPN, ESRRG, ETNK2, EVI2A, EXOSC7, EXTL1, F13B, F2, FAAH, FABP3, FABP6, FAIM, FAM149A, FAM186B, FAM193B, FAM3A, FAM3B, FAM43B, FBLN1,
FCAMR, FCGBP, FGD1, FGFRL1, FHIT, FIG4, FLRT2, FMO4, FOLH1, FOLH1B, FOLR1, FOLR2, FOLR3, FOS, FOXD1, FOXJ1, FOXN4, FRAS1, FREY1, FTCD, FTL, FUOM, FXYD2, FZD7, G0S2,
G6PC1, GABARAPL1, GABARAPL3, GABRB3, GADD45B, GADD45G, GARIN5A, GAS1, GATD3, GCDH, GCOM1, GDF15, GDPD3, GEM, GFRAL, GGA1, GGACT, GGH, GGN, GGT5, GGT6, GH1, GH2, GINM1, GIPC1,
GKN1, GLRA2, GLUD1, GLUD2, GLYAT, GLYCTK, GMPR, GNAS, GNG12, GNL3L, GP2, GPC3, GPM6B, GPNMB, GPT2, GPX3, GRHPR, GRTP1, GSTM1, GSTM3, GSTM5, GSTO2, GSX1, GTF2A1, H2AC21,
H4C1, H4C11, H4C12, H4C13, H4C14, H4C15, H4C16, H4C2, H4C3, H4C4, H4C5, H4C6, H4C8, H4C9, HABP4, HADH, HEMGN, HEPACAM2, HES7, HGD, HGFAC, HIF3A, HMGB2, HNF4A, HOGA1,
HOMEZ, HOXA7, HOXB9, HOXC4, HOXD1, HOXD10, HPGD, HRC, HSD11B2, HSD17B10, HSPA1A, HSPA1B, HSPA2, HSPB7, HTR6, HYAL1, HYKK, IGFBP2, IGFBP5, IGLL1, IGLL5, IL15, IL17RC, IL18BP, IL27RA,
IL33R, IL4I1, IL5RA, IL6, ILK, INA, INSYN1, INTS6, INTS8, IQCN, IRF2BPL, IRF5, IRS2, ISCU, ISYNA1, ITLN1, ITLN2, ITM2B, ITPRIPL1, IZUMO4, JMY, JPH4, JUNB, JUND, KANSL1L,
KATNAL2, KCNE5, KCNH6, KCNQ5, KIRREL2, KLF2, KLHL30, KLHL33, KLK1, KLK15, KRT14, KRT19, KRT32, KRT7, KRT72, KRTAP1-1, KRTAP1-3, KRTAP1-4, KRTAP1-5, KRTAP10-1, KRTAP10-10, KRTAP10-11, KRTAP10-12, KRTAP10-2, KRTAP10-3,
KRTAP10-4, KRTAP10-5, KRTAP10-6, KRTAP10-8, KRTAP10-9, KRTAP19-1, LAMTOR5, LCN2, LDB3, LDHB, LDHD, LECT2, LGMN, LHPP, LHX6, LILRA1, LILRA2, LILRA3, LILRA4, LILRA6, LILRB1, LILRB2, LILRB5, LIMK2, LMTK3,
LMX1B, LOXL1, LRP11, LRP5, LRPAP1, LRRC40, LRRC8D, LSR, LTB4R, LTBP1, LUZP1, LY6G6C, LY6H, MAB21L2, MAL, MAP6, MAPKAP1, MARCHF2, MARVELD3, MATCAP2, MAZ, MCOLN3, MDFI, MED12L, MEF2B,
MEGF11, METRN, METRNL, MFAP4, MFSD12, MIEF2, MINDY1, MLF1, MMP7, MMUT, MPC1, MPIG6B, MRGPRX2, MRGPRX3, MRPS25, MSH5, MSMO1, MSRA, MT1X, MT2A, MTARC2, MTERF1, MTFR1, MTHFS, MTHFSD,
MTURN, MTX1, MUC1, MUTYH, MYBPC1, MYL3, MYO1C, MYO1G, MYO5A, MYO6, MYOM1, MYOZ1, MYZAP, NAA60, NACAD, NAGS, NAP1L2, NAPSA, NAV2, NBEAL1, NCCRP1, NDEL1, NDUFAF4, NDUFB2, NECAB1,
NECAB2, NECAB3, NEDD9, NEFH, NEIL2, NFASC, NHLRC4, NKAIN4, NKAPL, NKD2, NKX3-1, NOL6, NOX4, NOXO1, NPB, NPL, NPW, NPY5R, NQO2, NR1D1, NR2F1, NR2F2, NR3C1, NR4A3, NRG1,
NSD1, NT5DC1, NT5E, NUTM2A, NUTM2B, NUTM2D, NUTM2E, NUTM2F, NUTM2G, NXPE2, OAT, OGDH, OGG1, OLFML3, OLIG1, OMP, OPA3, OPN1LW, OPN1MW, OPN1MW2, OPN1MW3, OPRM1, OR10G2, OR13C9, OR1D2,
OR1D4, OR1D5, OR2A1, OR2A42, OR2B11, OR2T12, OR2T33, OR2T6, OR2T8, OR3A1, OR3A3, OR4D6, OR52J3, OR5K3, OR9A4, OSGIN1, OVOL1, OXT, PALM, PALS1, PANX2, PAPLN, PAQR7, PAX4, PAX7,
PAX8, PBLD, PCBP3, PCCA, PCCB, PCDHAC1, PCDHB3, PCDHGA4, PCK1, PCK2, PCP4, PCSK1N, PCYT1B, PCYT2, PDE8B, PDHB, PDP2, PDSS2, PDZK1IP1, PEBP1, PEBP4, PEPD, PER1, PEX19, PEX7,
PFKFB1, PFKFB2, PGM5, PGPEP1, PHLDB1, PHLDB2, PHOSPHO1, PHYHD1, PI16, PICALM, PICK1, PIP5K1B, PIR, PLA2G2A, PLA2R1, PLAUR, PLD1, PLEKHA4, PLEKHA6, PLEKHB1, PLEKHG5, PLIN4, PLIN5, PLP1, PODXL,
POLDIP3, POLL, POLR2M, POPDC1, PPIP5K1, PPM1J, PPP1R14A, PPP1R14D, PPP2R2B, PPP4R4, PQBP1, PRELP, PRKCB, PRKD2, PRLHR, PRLR, PRMT2, PROM2, PRR15, PRR15L, PRRG2, PRSS50, PSG1, PSG3, PSG4,
PSG6, PSG7, PSG8, PSG9, PSMB8, PTGDS, PTGER1, PTGS1, PTH1R, PTK2, PTN, PTOV1, PTPN6, PTPRC, PTPRO, PXK, RAB25, RAB29, RAD54L, RALYL, RAMP1, RANBP2, RANBP3L, RARA, RARRES1,
RASD1, RASGRP2, RASGRP4, RASSF10, RBM10, RBM20, RBM38, RBM47, RBP1, RBP4, RCAN1, RCOR3, RDH10, REEP2, REEP6, REG4, RENBP, RFX2, RGS16, RHBDD2, RHBG, RHCG, RHOV, RIDA, RND1,
RNF144A, RNF180, RNF186, RNH1, RNPC3, ROBO1, RPL26, RPL26L1, RPS4X, RSPRY1, RUFY1, S100A1, S100A14, S100B, SAT1, SAT2, SBSPON, SCUBE1, SDHB, SDHD, SDSL, SELENBP1, SELENOP, SEMG1, SEMG2,
SENP6, SERAC1, SERPINA3, SERPINE1, SERTAD1, SESN2, SETD3, SFTA2, SFXN2, SFXN5, SGK1, SH2B1, SH2D2A, SH3YL1, SHBG, SHH, SHISA3, SHMT1, SHROOM1, SIGLEC6, SIRPB1, SIRPG, SKA2, SKIDA1, SKIL,
SLAIN2, SLC16A4, SLC17A1, SLC22A1, SLC22A13, SLC22A6, SLC22A8, SLC24A4, SLC25A33, SLC25A35, SLC25A38, SLC25A4, SLC25A42, SLC25A5, SLC26A6, SLC27A5, SLC30A2, SLC33A2, SLC34A1, SLC36A2, SLC38A12, SLC45A3, SLC47A1, SLC47A2, SLC48A1,
SLC4A1, SLC4A3, SLC6A20, SLPI, SMIM24, SMIM29, SMPD1, SMS, SOCS3, SORBS1, SORCS1, SOWAHA, SOX14, SP1, SPACA9, SPAG11A, SPAG11B, SPAM1, SPATA22, SPATA45, SPCS1, SPHK2, SPN, SPNS1, SPNS3,
SPOCD1, SPOCK2, SPOPL, SPP1, SPRR1B, SPSB4, SPTB, SRPK2, SRRM2, SSBP4, SSC5D, SSH1, SSPN, SSTR2, SSTR5, ST3GAL4, STAP1, STAT6, STAU1, STRADB, SUCLG1, SUCLG2, SUCNR1, SULF1, SULT1C2,
SUSD2, SUSD3, SUSD4, SYBU, SYN2, SYNGR3, SYT1, SYT2, SZT2, TACC2, TACSTD2, TAF6, TAS2R40, TBX5, TCF21, TCIM, TDRD3, TEF, TENT5B, TENT5C, TESMIN, TFG, TH, TINAGL1, TIPE3,
TLCD4, TM7SF2, TMC4, TMCC2, TMED4, TMEM115, TMEM116, TMEM132E, TMEM150A, TMEM158, TMEM174, TMEM178A, TMEM192, TMEM231, TMEM38A, TMEM44, TMEM52, TMEM86A, TMEM8B, TMIE, TMPRSS4, TNC, TNIK, TNNC1, TNS2,
TOX3, TPD52L1, TPD52L2, TPO, TPRN, TRAFD1, TREH, TREX1, TRH, TRIM13, TRIM14, TRIM8, TSC22D1, TSHB, TSKU, TSPAN1, TSPAN2, TSPYL1, TSPYL6, TST, TTC36, TUBB2A, TYRO3, TYRP1, UBE2E2,
UCHL1, UGT2A1, UGT2B10, UGT2B11, UGT2B15, UGT2B17, UGT2B28, UGT2B4, UGT2B7, UPK1A, UPK2, UQCRC1, UQCRFS1, UQCRFS1P1, UQCRH, UQCRHL, USP42, UTY, VRK3, VSIG2, VSTM2L, VTN, VWA7, VWA8, WAS,
WASHC2A, WASHC2C, WDR86, WFDC2, WNT7A, WSCD2, XPNPEP2, XPO4, XPR1, XYLB, ZBTB16, ZBTB8B, ZC3H12A, ZDHHC16, ZDHHC4, ZFP36, ZFTRAF1, ZGLP1, ZMYND15, ZNF205, ZNF397, ZNF488, ZNF503, ZNF583, ZNF709,
ZNF750, ZNF771, ZNF880

Study: PMC3412851
